# Pancreatitis

Organism: Homo sapiens
Source: DisGeNET, all sources
Class: Disease or Syndrome

Score 0.3 or more (62):
PRSS1, CNR2, CFTR, LPL, SPINK1, CASR, CLDN2, IL10, CCK, TLR4, NUPR1, HLA-DRB1, MPO, HLA-DQA1, PPARG, PTGS2, SST, MIR216A, MIR375, TRPV1, MIR155, MIR214, MIR30A, MIR429, ALB,
CNR1, HGF, INS, PPP3CA, MIR100, MIR130A, MIR130B, MIR141, MIR148A, MIR150, MIR15A, MIR181C, MIR182, MIR183, MIR192, MIR200A, MIR200B, MIR200C, MIR215, MIR217, MIR22, MIR27A, MIR27B, MIR29A, MIR29C,
MIR30B, MIR31, MIR335, MIR376C, MIR361, MIR379, MIR20B, MIR181D, MIR532, MIR548B, MIR609, MIR216B

Score 0.1 to 0.3 (108):
IL1B, IL18, SERPINA1, CCL2, ICAM1, TLR3, CTSL, CCL5, XDH, CTRB2, BDKRB2, BNIP3L, CASP3, DUSP1, DUSP6, EGR1, FDX1, FGA, FGB, FGG, HSP90AB1, HTR2A, IL13, IL15, KLK1,
LEPR, MDM2, MET, PDGFA, SELL, SMO, TACR1, TLR2, DUSP10, CTRC, NOD2, CASP12, APOC2, PRSS2, CTLA4, ATP8B1, FAS, CAV1, AP2S1, PRTN3, MORC4, BCKDHA, BCKDHB, C4A, CBS,
CCR1, DBT, FLI1, FOS, G6PC1, SLC37A4, GNA11, GPR35, HLA-B, HLA-DPA1, HLA-DPB1, IL6, IL12A, LMNA, MEFV, MST1, MT-CO1, MT-CO2, MT-CO3, MT-ND1, MT-ND4, MT-ND5, MT-ND6, MT-TF, MT-TH,
MT-TL1, MT-TQ, MT-TS1, MT-TS2, MT-TW, MMUT, NDUFS3, PCCA, PCCB, ABCB4, STAT4, TCF4, TNF, KLRC4, SLC7A7, SLC25A13, STUB1, IKZF1, AGPAT2, IFT172, PTPN22, BSCL2, ERAP1, CIDEC, CDC73,
TMEM67, RIPPLY1, NADK2, IL23R, CAVIN1, UBAC2, ASPG, IL12A-AS1

Score below 0.1, mostly text-mined (332):
CTSB, DPP4, KRAS, REG3A, ADH1C, GCG, HMGB1, ADH1B, CDKN2A, EHMT1, CRISPLD2, CD14, CRP, CYP2E1, DECR1, DSPP, GLP1R, GPT, HMOX1, CXCL8, LEP, MYD88, TGFB1, TP53, IL22,
NLRP3, UBR1, BTBD8, ACP3, AMT, CALCA, CASP1, CEL, CPA1, CTRB1, CTSG, CYP1A1, ACE, EDN1, EGFR, ELANE, GABPA, GATA1, GSTM1, GSTT1, HRAS, HSF1, IFNG, IL2RA, IL17A,
ITGAM, LCN2, MIF, NFE2L2, NFKB1, PNLIP, PNLIPRP2, PPID, PTHLH, REG1A, S100A12, SOD1, STAT3, TPMT, VEGFA, ASAP2, PPIF, PAK4, AKR1A1, YAP1, AGR2, MRPS30, PPARGC1A, PAPOLA, RIPK3,
PDAP1, TUSC2, SMUG1, FGF21, SLCO1B3, CD274, ASAP1, UGT1A7, MTPAP, RCBTB1, TIGAR, HAMP, HHIP, LMF1, VMP1, IL33, APOA5, TICAM1, GPIHBP1, GOLGA6A, MIR21, ZGLP1, A2M, NAT2, ABCF1,
ADH4, CRISP1, AHR, ALDH2, AMY2A, ANGPT1, ANXA2, ANXA6, APCS, XIAP, APOA4, APOC3, AQP1, ASIP, ASNS, ASPA, ATF3, RERE, AVP, BRAF, C3, CA2, CD4, CD19, CD38,
CD68, CD69, ADGRE5, CDC20, CDKN1A, CEACAM5, CETN1, CFL1, CHI3L1, CHRM3, CLU, CCR4, COL11A1, CPA2, CRH, CRK, MAPK14, CCN2, CTNNB1, CTSD, NQO1, DPYSL3, EDNRA, ELK3, EPAS1,
EPHX1, STX2, ETV5, F2RL1, FN1, GSTP1, HIF1A, HLA-DQB1, HRG, HES1, HSPA1A, HSPA1B, HSPA2, HSPA4, IFNA1, IFNA13, IFNAR1, IFNB1, IL5, IL16, IDO1, PDX1, IRF2, ISG20, ITGB2,
JAK2, KRT5, KRT8, LAMP2, LIPE, LTA, SH2D1A, EPCAM, SMAD2, SMAD4, MBL2, MDK, MMP7, MTAP, MT-CYB, MUC1, NBL1, NGF, GNE, NOS1, NOS2, NRDC, NTRK1, NTS, NTSR1,
OTC, SERPINB5, PLA2G2A, PLAUR, PPP3CB, PPY, PRKCA, PRKCB, PRKCD, PRKD1, MAPK1, PROC, PRSS3, HTRA1, PSEN2, PTEN, PTH, PYCR1, RAG2, REG1B, RELA, RPL29, S100A8, S100A9, SAT1,
SCT, CCL1, SELE, SELP, SHH, SLC12A2, SMN1, SMN2, SNAP25, SOX9, ST13, STAT1, STIM1, STXBP3, SYT1, CRIPTO, CRIPTO3, TF, THBS2, TM7SF2, TYMS, TYRP1, UGT8, VDR, VIP,
MANF, ST8SIA4, TFEB, AIMP2, NCOA3, NR0B2, IKBKG, STC2, VAMP8, TNFSF10, RIPK2, IER3, HSPB3, SOCS3, ARTN, USP14, GRAP2, ATG5, TBPL1, PIEZO1, ATP2C2, ARFRP1, RAMP1, CNPY2, NOD1,
PIAS3, IFITM3, MYBBP1A, AHSA1, PDPN, FGL2, ADAMTS13, RASSF1, SIRT2, PDZD2, MPRIP, SULF1, SIRT1, CELA3B, TFIP11, RNF19A, POLDIP2, A1CF, ADGRE2, CUZD1, SDF4, IL23A, SARAF, GHRL, TREM1,
ANLN, NUDT15, USE1, SULF2, AKR1B10, IGSF9, ZNF410, CXCL16, IL21, ACE2, PRDM14, CARD9, GORASP1, WNK1, UBE2Z, WNK2, SPEF2, ASRGL1, QTRT1, ROPN1L, MINDY4, EBPL, MUC16, PRRT2, ANIB1,
PRSS58, TRIM69, ASPM, STING1, MIRLET7C, MIR210, H3P10

UMLS: C0030305
